Organism: Homo sapiens
Source: Harmonizome dataset GO Molecular Function Annotations 2025
Set type: molecular function
Association: gene-molecular function associations from curated gene annotations
Measurement: association by literature curation

Genes (8):
CYB5B, CYB5R3, CYGB, LOC102724560, MB, MTARC1, MTARC2, NGB

Gene set: nitrite reductase activity
Link: http://amigo.geneontology.org/amigo/term/GO:0098809
